Organism: Homo sapiens
Source: Harmonizome dataset HMDB Metabolites of Enzymes
Set type: metabolite
Association: protein-metabolite associations by manual literature curation
Measurement: association by literature curation

Genes (8):
- HSD3B1 (hydroxy-delta-5-steroid dehydrogenase, 3 beta- and steroid delta-isomerase 1)
- CYP11A1 (cytochrome P450 family 11 subfamily A member 1)
- CYP7B1 (cytochrome P450 family 7 subfamily B member 1)
- STS (steroid sulfatase)
- HSD3B2 (hydroxy-delta-5-steroid dehydrogenase, 3 beta- and steroid delta-isomerase 2)
- CYP17A1 (cytochrome P450 family 17 subfamily A member 1)
- SULT2B1 (sulfotransferase family 2B member 1)
- CYP21A2 (cytochrome P450 family 21 subfamily A member 2)

Gene set: Pregnenolone
Link: http://www.hmdb.ca/metabolites/HMDB00253
